# Meningioma

Organism: Homo sapiens
Source: Enrichr library Rare Diseases AutoRIF Gene Lists
Set type: genes associated with a disease
Resource: https://amp.pharm.mssm.edu/geneshot/

Genes (117):
- APC (APC regulator of Wnt signaling pathway)
- SMS (spermine synthase)
- HP (haptoglobin)
- PTEN (phosphatase and tensin homolog)
- MN1 (MN1 proto-oncogene, transcriptional regulator)
- SPARC (secreted protein acidic and cysteine rich)
- SSTR2 (somatostatin receptor 2)
- CD4 (CD4 molecule)
- MDM2 (MDM2 proto-oncogene)
- TRAF7 (TNF receptor associated factor 7)
- BAX (BCL2 associated X, apoptosis regulator)
- GSTP1 (glutathione S-transferase pi 1)
- MIB1 (MIB E3 ubiquitin protein ligase 1)
- GSTM1 (glutathione S-transferase mu 1)
- NSF (N-ethylmaleimide sensitive factor, vesicle fusing ATPase)
- COIL (coilin)
- SMARCE1 (SWI/SNF related BAF chromatin remodeling complex subunit E1)
- BAP1 (BRCA1 associated deubiquitinase 1)
- C6 (complement C6)
- VEGFA (vascular endothelial growth factor A)
- REN (renin)
- ALK (ALK receptor tyrosine kinase)
- TYR (tyrosinase)
- SMARCB1 (SWI/SNF related BAF chromatin remodeling complex subunit B1)
- PRL (prolactin)
- MGMT (O-6-methylguanine-DNA methyltransferase)
- TOP2A (DNA topoisomerase II alpha)
- NODAL (nodal growth differentiation factor)
- MSC (musculin)
- RHO (rhodopsin)
- SUFU (SUFU negative regulator of hedgehog signaling)
- MAL (mal, T cell differentiation protein (MAL blood group))
- KIT (KIT proto-oncogene, receptor tyrosine kinase)
- CDKN1A (cyclin dependent kinase inhibitor 1A)
- TERT (telomerase reverse transcriptase)
- C3 (complement C3)
- CD99 (CD99 molecule (Xg blood group))
- BCL2 (BCL2 apoptosis regulator)
- HOXA9 (homeobox A9)
- ERBB2 (erb-b2 receptor tyrosine kinase 2)
- POLE (DNA polymerase epsilon, catalytic subunit)
- EGFR (epidermal growth factor receptor)
- GSTT1 (glutathione S-transferase theta 1)
- BIRC5 (baculoviral IAP repeat containing 5)
- ARC (activity regulated cytoskeleton associated protein)
- KLF4 (KLF transcription factor 4)
- OSCAR (osteoclast associated Ig-like receptor)
- VIP (vasoactive intestinal peptide)
- CDH1 (cadherin 1)
- AGA (aspartylglucosaminidase)
- PIK3CA (phosphatidylinositol-4,5-bisphosphate 3-kinase catalytic subunit alpha)
- LGALS3 (galectin 3)
- CD1A (CD1a molecule)
- MTOR (mechanistic target of rapamycin kinase)
- CD44 (CD44 molecule (IN blood group))
- CEACAM5 (CEA cell adhesion molecule 5)
- C7 (complement C7)
- ANG (angiogenin)
- TP53 (tumor protein p53)
- NF2 (NF2, moesin-ezrin-radixin like (MERLIN) tumor suppressor)
- MIP (major intrinsic protein of lens fiber)
- MVD (mevalonate diphosphate decarboxylase)
- MKI67 (marker of proliferation Ki-67)
- VWF (von Willebrand factor)
- NAB2 (NGFI-A binding protein 2)
- CD34 (CD34 molecule)
- CASP8 (caspase 8)
- SMO (smoothened, frizzled class receptor)
- CASP3 (caspase 3)
- PRKN (parkin RBR E3 ubiquitin protein ligase)
- MMP9 (matrix metallopeptidase 9)
- EGF (epidermal growth factor)
- BAD (BCL2 associated agonist of cell death)
- GSS (glutathione synthetase)
- FAS (Fas cell surface death receptor)
- CD163 (CD163 molecule)
- MMP2 (matrix metallopeptidase 2)
- MEN1 (menin 1)
- BRCA1 (BRCA1 DNA repair associated)
- GK (glycerol kinase)
- PTGS2 (prostaglandin-endoperoxide synthase 2)
- MTR (5-methyltetrahydrofolate-homocysteine methyltransferase)
- TTPA (alpha tocopherol transfer protein)
- C5 (complement C5)
- AQP4 (aquaporin 4)
- NF1 (neurofibromin 1)
- CDKN2B (cyclin dependent kinase inhibitor 2B)
- BCR (BCR activator of RhoGEF and GTPase)
- PCNA (proliferating cell nuclear antigen)
- BRAF (B-Raf proto-oncogene, serine/threonine kinase)
- GFAP (glial fibrillary acidic protein)
- MTHFR (methylenetetrahydrofolate reductase)
- STAT6 (signal transducer and activator of transcription 6)
- MYC (MYC proto-oncogene, bHLH transcription factor)
- CDKN2A (cyclin dependent kinase inhibitor 2A)
- TF (transferrin)
- AKT1 (AKT serine/threonine kinase 1)
- SOX2 (SRY-box transcription factor 2)
- STAT3 (signal transducer and activator of transcription 3)
- WT1 (WT1 transcription factor)
- PDGFB (platelet derived growth factor subunit B)
- GPI (glucose-6-phosphate isomerase)
- SRI (sorcin)
- ASL (argininosuccinate lyase)
- IDE (insulin degrading enzyme)
- VHL (von Hippel-Lindau tumor suppressor)
- TIMP3 (TIMP metallopeptidase inhibitor 3)
- PDGFRB (platelet derived growth factor receptor beta)
- GAN (gigaxonin)
- KY (kyphoscoliosis peptidase)
- PGR (progesterone receptor)
- TGFB1 (transforming growth factor beta 1)
- CD79A (CD79a molecule)
- TNF (tumor necrosis factor)
- C2 (complement C2)
- ABR (ABR activator of RhoGEF and GTPase)
- CD68 (CD68 molecule)
